GO term: nicotianamine synthase activity
Species: Arabidopsis thaliana
Database: Gene Ontology annotations
Description: Catalysis of the reaction: 3 S-adenosyl-L-methionine(1+) = 3 S-methyl-5'-thioadenosine + 3 H+ + nicotianamine.
Identifier: GO:0030410
Parent terms: is a transferase activity, transferring alkyl or aryl (other than methyl) groups
Aspect: molecular function
Evidence codes: IBA biological aspect of ancestor; IEA electronic annotation; IGI genetic interaction

Genes annotated directly (5):
- AT4G26483 (nicotianamine synthase): enables, IEA
- NAS1 (nicotianamine synthase 1): enables, IEA; IBA
- NAS2 (nicotianamine synthase 2): enables, IEA; IBA
- NAS3 (nicotianamine synthase 3): enables, IEA; IBA
- NAS4 (nicotianamine synthase 4): enables, IGI with NAS3, NAS1, NAS2 PMID:19304929; IEA; IBA
